Cell type: Fetal hepatocytes, Liver
Species: Homo sapiens
Database: singleCellBase
Papers: Gene Regulatory Network Analysis and Engineering Directs Development and Vascularization of Multilineage Human Liver Organoids
Tissue: Liver

Markers, PMID 33290741 (1):
DLK1
